GO term: ferritin complex
Species: Macaca mulatta
Database: Gene Ontology annotations
Description: A protein complex that binds iron and acts as a major iron storage system. There are three major subclasses of ferritins: the classical ferritins (Ftn), the heme-containing bacterioferritins (Bfr) and the DNA-binding proteins from starved cells (Dps). Ftn and Bfr are made of 24 subunits, whereas Dps are smaller with 12 subunits. Ftn is found in most kindoms, while Bfr and Dps are restricted to prokaryotes.
Identifier: GO:0070288
Parent terms: is a protein-containing complex
Aspect: cellular component
Evidence codes: IEA electronic annotation

Genes annotated directly (1):
- FTH1 (ferritin heavy chain 1): part of, IEA
